Organism: Rattus norvegicus
Source: Gene Ontology annotations
Aspect: biological process
Evidence codes: IBA biological aspect of ancestor; IEA electronic annotation; IEP expression pattern; IMP mutant phenotype; ISO sequence orthology; ISS sequence or structural similarity; TAS traceable author statement

Genes annotated directly (18):
- Aloxe3 (arachidonate epidermal lipoxygenase 3): involved in, IMP PMID:23382512
- Ccr2 (C-C motif chemokine receptor 2): acts upstream of or within, ISO | involved in, ISS; ISO
- Crlf2 (cytokine receptor-like factor 2): involved in, IEP PMID:34281158
- Fto (FTO, alpha-ketoglutarate dependent dioxygenase): involved in, IMP PMID:33829413; IMP PMID:36545239
- Grm3 (glutamate metabotropic receptor 3): involved in, TAS PMID:1109982
- Grm8 (glutamate metabotropic receptor 8): involved in, TAS PMID:11561058
- Kcna2 (potassium voltage-gated channel subfamily A member 2): involved in, IMP PMID:24472174
- Kcnk4 (potassium two pore domain channel subfamily K member 4): involved in, ISS; ISO
- Mapk1 (mitogen activated protein kinase 1): involved in, IMP PMID:11356865
- Oprk1 (opioid receptor, kappa 1): involved in, ISS; IBA; IEA; ISO
- P2rx4 (purinergic receptor P2X 4): involved in, IMP (part of sensory perception of touch; causally upstream of behavioral response to pain) PMID:12917686; IMP PMID:14978347
- Penk (proenkephalin): acts upstream of or within, ISO | involved in, IBA; ISO
- Pnoc (prepronociceptin): involved in, IBA; IEA; ISO
- Prdm12 (PR/SET domain 12): acts upstream of or within, ISO | involved in, IEA; ISO
- Ptges (prostaglandin E synthase): involved in, ISS; ISO
- Retreg1 (reticulophagy regulator 1): involved in, ISS; ISO
- Slc45a4 (solute carrier family 45, member 4): involved in, IEA; ISO
- Tslp (thymic stromal lymphopoietin): involved in, IEP PMID:34281158

Genes annotated directly: involved in, ISS; IEA; ISO (4):
- Ccl2 (C-C motif chemokine ligand 2)
- Mme (membrane metallo-endopeptidase)
- Nlgn2 (neuroligin 2)
- Trpa1 (transient receptor potential cation channel, subfamily A, member 1)

Genes annotated directly: acts upstream of or within, ISO (23):
Npy1r, Trpv1, Filip1, Iapp, Gip, Grin1, Tac1, Cdk5, Ndn, Mc1r, Chrnb2, Pomk, Grin2a, Hoxd1, Kcnip3, Nrg1, Mecp2, Hoxb8, Dlg2, Aqp1, Chrna4, Ngf, Cacna1e

Genes annotated directly: involved in, ISO (7):
- Grm1 (glutamate metabotropic receptor 1)
- Kcnd2 (potassium voltage-gated channel subfamily D member 2)
- Lrrc15 (leucine rich repeat containing 15)
- Mapk3 (mitogen activated protein kinase 3)
- Nipsnap1 (nipsnap homolog 1)
- P2rx7 (purinergic receptor P2X 7)
- Prx (periaxin)

Genes annotated directly: involved in, IBA (9):
Arrb2 Pdyn Scn10a Scn1a Scn2a Scn3a Scn4a Scn5a Scn8a

Genes annotated directly: involved in, ISS; IBA; ISO (4):
Oprl1, Oprm1, Scn11a, Scn9a

Further genes annotated to more specific terms (34):
- Calca (calcitonin-related polypeptide alpha)
- Asic3 (acid sensing ion channel subunit 3)
- Ano1 (anoctamin 1)
- Cxcr4 (C-X-C motif chemokine receptor 4)
- Disc1 (DISC1 scaffold protein)
- Il18 (interleukin 18)
- Cxcl12 (C-X-C motif chemokine ligand 12)
- Scrn3 (secernin 3)
- Grin2b (glutamate ionotropic receptor NMDA type subunit 2B)
- Kcna1 (potassium voltage-gated channel subfamily A member 1)
- Phf24 (PHD finger protein 24)
- Itga2 (integrin subunit alpha 2)
- Htr2a (5-hydroxytryptamine receptor 2A)
- Fyn (FYN proto-oncogene, Src family tyrosine kinase)
- Tnf (tumor necrosis factor)
- Ntsr1 (neurotensin receptor 1)
- Adora1 (adenosine A1 receptor)
- Ephb1 (Eph receptor B1)
- Bace1 (beta-secretase 1)
- Tlr4 (toll-like receptor 4)
- Htr7 (5-hydroxytryptamine receptor 7)
- Mmp24 (matrix metallopeptidase 24)
- Chrna5 (cholinergic receptor nicotinic alpha 5 subunit)
- Tmem120a (transmembrane protein 120A)
- Cartpt (CART prepropeptide)
- Ntrk1 (neurotrophic receptor tyrosine kinase 1)
- Mir338 (microRNA 338)
- Cacnb3 (calcium voltage-gated channel auxiliary subunit beta 3)
- Tac4 (tachykinin precursor 4)
- Nr2f6 (nuclear receptor subfamily 2, group F, member 6)
- Pawr (pro-apoptotic WT1 regulator)
- Mir15b (microRNA 15b)
- Lxn (latexin)
- Comt (catechol-O-methyltransferase)

GO term: sensory perception of pain
The series of events required for an organism to receive a painful stimulus, convert it to a molecular signal, and recognize and characterize the signal. A painful stimulus is any physical or chemical event that has the potential to cause tissue damage (actual or perceived) and activates the nociceptive system.
Identifier: GO:0019233
Parent terms: is a sensory perception
Child terms with annotated genes: detection of temperature stimulus involved in sensory perception of pain (28); detection of mechanical stimulus involved in sensory perception of pain (25); detection of chemical stimulus involved in sensory perception of pain (4)
